# NFIX (nuclear factor I X)

Organism: Homo sapiens
Source: ChEA3, GTEx co-expression library
Content: the 300 genes whose expression follows the factor's most closely across GTEx samples

Co-expressed genes (300):
KCNJ12, RBFOX2, CDH15, ZNF532, CIPC, VN1R1, CLASP1, ZFYVE9, TRIM3, DSTYK, GPATCH8, ANK1, UBAP1L, SBK1, TMEM266, TRIM7, SKI, DAB2IP, MAB21L1, SCN1B, PCBP4, RPAP2, VSX1, PPFIA4, PPP3CB,
TUBA8, ALS2, RBFOX3, KCTD2, STH, GARNL3, MICAL2, EN2, KIF1B, PAX6, NKAIN1, RUFY2, ANK3, POU6F1, KCNC1, NR1D2, SRRM4, KCNK9, SLC8A2, ZIC2, NRXN2, SKOR1, GDNF-AS1, ZIC4, ZNF521,
CACNA1A, TTC7B, NRG2, MTCL2, TFAP2E, NPTX1, CECR2, NEUROD2, CDH22, RMND5A, PRRT2, NREP, TIAM1, PKD1, ZIC3, PCDHGC4, VAX2, OIP5-AS1, ZFPM2, GABRD, ELAVL3, POLR3F, MTCL1, RNF112, ZNF425,
ZIC5, BARHL2, TMEM145, ZBTB18, SHF, TMEM178A, ACAP3, KLC2, TRIM67, LINC00304, ADAM11, ZNF423, ZIC1, UNCX, CNPY1, DYNC1H1, SLC35F4, ADAM22, ZBTB41, TMEM74, C14orf132, SRRM3, FAT2, GRM4, FAM131B,
TEF, CA10, GRIN2C, TLX3, MYT1, PRR35, SLC6A7, NEUROD1, MIR124-1HG, SRGAP3, POMGNT2, CKMT1B, LINC01719, COL13A1, RUNX1T1, AKAIN1, TMEM132E, SYT2, GRM1, CLSTN1, GABRA6, MMP24, BARHL1, TMEM151B, UBE2QL1,
ENO2, MAP6D1, CBLN1, FNDC5, KCNT1, GPR137C, CAMKK2, TRIM9, CBLN3, CCDC175, GRIK2, CLVS2, RBFADN, CIB1, TMEM237, NHLH2, DIRAS2, SYNGR1, TUBB4A, GALNT9, SPTBN4, LINC02693, PAX3, WSCD2, LINC02110,
NPIPA2, MEGF11, ASH1L, IGSF21, SPOCK1, PCDHGA9, C3orf18, PYGO1, GACAT2, GOLGA7B, NLRP2B, GRIA4, GNRHR2, CEP68, SMIM13, B4GALNT1, CACNG2, RPRD2, MAPT, STXBP5L, KCND2, KCTD8, GALNT13, STARD4-AS1, CCDC177,
LINC02054, RNF146, PHEX-AS1, TMBIM4, KAT14, STRC, HINT3, SNHG28, FAM131C, ZNF25, LINC01772, CAMSAP1, NRXN3, FSTL5, BCL7A, ARMC8, SCN2A, TRIM32, KLC1, MDGA1, SALL2, DPF3, ETV1, CALN1, APBB1,
LMAN2, CRTAM, CHN2, IGLON5, IQGAP2, FGF17, HECTD4, AJM1, STX1B, NUDCD3, ATP2B2, CLASP2, PTCHD1, CLIP1, ARHGAP21, OTX2, RIMS1, CAMK2B, RASGRF1, RGS11, RTN2, ZYG11B, LINC02060, SAMD14, RTN4R,
XKR7, ZNF30, ZP2, USP22, CDR2L, AMER3, TNRC6C, IQSEC3, PAK5, HIVEP2, POLB, PER3, ATP6V1G2, SH3GL2, STXBP1, MCF2L, TMC2, DUSP26, PLK5, PARP12, ERP44, TERF2, DISP2, IRF2BP1, TDRKH-AS1,
TGIF2, UBE2D4, RPN1, PRMT7, PPM1H, PELI3, RIT2, NTM, LCN8, HDAC1, ZNF566, FGF3, CDH10, KCNA1, SMCO4, ABCG4, RHBDL1, ACP7, RPS6KL1, PDK2, CRTC1, USP24, SLC12A5, ADAM20P1, TRIM23,
EPHB1, LINC02010, PTPRD, RTF1, PSME2, CCDC85C, ZNF702P, TARS3, ARF1, OR1F1, TSPAN5, SLC26A10P, PCDHA8, ZNF285, KIAA1614, CARMIL3, KCNAB3, RUSC2, ZNF519, PHYKPL, FOXN3, C20orf203, ANKH, SCRT2, NEURL1
